# excitatory

Organism: Homo sapiens
Source: Harmonizome dataset Phosphosite Textmining Biological Term Annotations
Set type: biological term
Association: protein-biological term associations by occurrence of biological term in abstracts of publications describing phosphosite on protein
Measurement: association by text-mining

Genes (73):
CREB1 ARHGEF15 GRIP1 SLC1A6 SYN1 SLC1A2 CNR1 ARHGEF7 GABBR2 MAPK8 GRM5 PANX2 SYN2 MECP2 NLGN1 GRIN1 GRIA2 RPS6KA1 GABBR1 BRSK1 ELK1 TRPV1 PTK2 GDI1 CAMK2B
KSR1 GRM1 OPRK1 LIMK2 DLG4 LIMK1 KCNB1 CLCN3 CFL1 KCNJ3 PLK2 SRC GRIK2 L1CAM CAMK2A PI4KB HES1 DNM1 SLC12A5 PPP1R1B GRIA4 GRM7 LRRC4C MAPK1 PPP1R9B
STK38 TAOK2 GRIA1 NEUROD1 RAB11FIP5 GRIN2B GRIN2A MAPT MYL9 CACNA1D PTPRT KCNJ5 KCNMA1 AAK1 MAPK14 MAPK3 LEPR PPP1R12A KALRN SLC1A1 CACNG2 RAB3IP SCN2A
